GO term: glucocorticoid biosynthetic process
Species: Canis lupus familiaris
Database: Gene Ontology annotations
Description: The chemical reactions and pathways resulting in the formation of glucocorticoids, hormonal C21 corticosteroids synthesized from cholesterol.
Identifier: GO:0006704
Synonyms: glucocorticoid anabolism; glucocorticoid biosynthesis; glucocorticoid formation; glucocorticoid synthesis
Parent terms: is a glucocorticoid metabolic process; is a steroid hormone biosynthetic process
Child terms with annotated genes: cortisol biosynthetic process (1)
Aspect: biological process
Evidence codes: IBA biological aspect of ancestor; IEA electronic annotation

Genes annotated directly (4):
- CYP11A1 (cytochrome P450 family 11 subfamily A member 1): involved in, IBA; IEA
- CYP11B1 (cytochrome P450 family 11 subfamily B member 1): involved in, IBA; IEA
- CYP21A2 (cytochrome P450c21): involved in, IBA
- CYP27C1 (cytochrome P450 family 27 subfamily C member 1): involved in, IBA; IEA

Genes annotated directly: involved in, IEA (4):
- STAR (steroidogenic acute regulatory protein)
- CYP27A1 (cytochrome P450 family 27 subfamily A member 1)
- CYP27B1 (cytochrome P450 family 27 subfamily B member 1)
- CYP24A1 (cytochrome P450 family 24 subfamily A member 1)
